Set: Immune Cell Kidney Human
Species: Homo sapiens
Database: Enrichr library CellMarker 2024
Set type: marker genes of a cell type
Resource: http://bio-bigdata.hrbmu.edu.cn/CellMarker/

Genes (13):
- CD3D (CD3 delta subunit of T-cell receptor complex)
- CD4 (CD4 molecule)
- CD68 (CD68 molecule)
- CD8A (CD8 subunit alpha)
- CEACAM8 (CEA cell adhesion molecule 8)
- FCGR3A (Fc gamma receptor IIIa)
- ITGAX (integrin subunit alpha X)
- LYZ (lysozyme)
- MS4A1 (membrane spanning 4-domains A1)
- NCAM1 (neural cell adhesion molecule 1)
- NKG7 (natural killer cell granule protein 7)
- PTPRC (protein tyrosine phosphatase receptor type C)
- TPSAB1 (tryptase alpha/beta 1)
